Organism: Homo sapiens
Source: Enrichr library Rummagene signatures
Set type: gene sets mined from supplementary tables of open-access papers
Resource: https://rummagene.com/

Labelled up (14):
- AEBP1 (AE binding protein 1)
- CLIC6 (CLIC family member 6)
- FSTL1 (follistatin like 1)
- IGFBP4 (insulin like growth factor binding protein 4)
- LOX (lysyl oxidase)
- LOXL1 (lysyl oxidase like 1)
- PCDH9 (protocadherin 9)
- PGLYRP1 (peptidoglycan recognition protein 1)
- RBPMS (RNA binding protein, mRNA processing factor)
- SCARA3 (scavenger receptor class A member 3)
- SLC15A2 (solute carrier family 15 member 2)
- STRA6 (signaling receptor and transporter of retinol STRA6)
- TGM2 (transglutaminase 2)
- TMEM176A (transmembrane protein 176A)

Gene list: PMC4264052-mmc3.xls-UP In organoids-Unnamed 19
Study: PMC4264052
